Organism: Mus musculus
Source: MSigDB 2026.2.Mm, Mammalian Phenotype Ontology

Members (185):
Abcg1, Abhd6, Acacb, Acad8, Acot11, Acot13, Acsm3, Actb, Adam29, Adamts7, Adck2, Adcy3, Adgra1, Adipoq, Agpat2, Akap9, Akt1, Alkal2, Ampd3, Angptl6, Apln, Arhgef11, Arrdc3, Arv1, Brs3,
Bscl2, C1ql4, C1qtnf2, C2cd5, Cav1, Cbl, Ccar2, Ccdc7a, Ccdc80, Ccdc92, Ccny, Cdk5rap1, Ceacam2, Cep19, Ces1d, Ces1g, Chd7, Cideb, Cidec, Cisd2, Cldn2, Clstn3, Cnot3, Cnot6l, Cox7a2l,
Crebbp, Crtc3, Cspg4, Ctf1, Cyp4x1, Dgat1, Dok1, Egln2, Eif4ebp1, Epm2a, Epo, Eprs1, Etfbkmt, Fabp3, Fcor, Ffar3, Ffar4, Fgf21, Fmo5, Foxa3, Foxo6, Fto, G0s2, Gcgr, Gm26330,
Gnas, Gpat3, Gpd2, Gpr50, Gt(ROSA)26Sor, Gyg1, Hba-a1, Helz2, Hif1an, Hilpda, Hoxa11os, Hrh3, Ifitm1, Il18, Il6, Immt, Impact, Ins2, Kcnj11, Kdm3a, Klf3, Lclat1, Leap2, Lep, Lepr,
Letm1, Letmd1, Lgals12, Lipe, Lncenc1, Lnpep, Maf1, Mark4, Mc4r, Mgll, Mir378a, Mir485, Mogat2, Mpc2, Mpzl3, Mrps34, Ncoa3, Ncor1, Ncor2, Ndufa1, Neu2, Nmu, Nos1, Npbwr1, Npy1r,
Nr1d1, Nr2c2, Nsun2, Oma1, Opn3, Ostn, Pask, Pitrm1, Plaat3, Plin1, Plin3, Plin5, Pmch, Pnpla2, Pnpla7, Pnrc2, Pomc, Pon3, Ppa1, Ppargc1a, Ppargc1b, Ppp1r3g, Prdx5, Rad18, Rbl1,
Rpl13a, Rps6kb1, Samd4, Scd1, Selenov, Serpina3c, Serpine1, Sertad2, Sik3, Sirt1, Sirt3, Slc13a5, Slc25a25, Slc27a5, Slc38a10, Sln, Slurp1, Slurp2, Smad2, Sqstm1, Synm, Tbc1d4, Thrb, Timp3, Tlr4,
Tnks, Trhr, Twnk, Ucp1, Vgf, Wfs1, Whrn, Xaf1, Zeb1, Zfp217

Gene list: MP_ABNORMAL_OXYGEN_CONSUMPTION
deviation from the normal rate at which oxygen enters the blood from alveolar gas; this is equal in the steady state to the consumption of oxygen by tissue metabolism throughout the body
Exact source: MP:0005288
